Organism: Pseudomonas aeruginosa PAO1
Source: Gene Ontology annotations
Aspect: molecular function
Evidence codes: IBA biological aspect of ancestor; IEA electronic annotation; ISS sequence or structural similarity

Genes annotated directly (1):
- rmlB: enables, IEA; IBA; ISS PMID:11065359

GO term: dTDP-glucose 4,6-dehydratase activity
Catalysis of the reaction: dTDP-glucose = dTDP-4-dehydro-6-deoxy-alpha-D-glucose + H2O.
Identifier: GO:0008460
Parent terms: is a hydro-lyase activity
